Cerebral Dysfunction
Homo sapiens, Harmonizome dataset DisGeNET Gene-Disease Associations

Link: https://www.disgenet.org/browser/0/1/0/C0262405
Set type: disease
Association: gene-disease associations curated from genetic association studies
Measurement: genetic association by data aggregation from genome-wide association and other genetic association studies

Genes (43):
- ACHE (acetylcholinesterase (Yt blood group))
- APOE (apolipoprotein E)
- APP (amyloid beta precursor protein)
- ARSD (arylsulfatase D)
- BDNF (brain derived neurotrophic factor)
- C9orf72 (C9orf72-SMCR8 complex subunit)
- CTNNB1 (catenin beta 1)
- DHX40 (DEAH-box helicase 40)
- DMD (dystrophin)
- DNAJC5 (DnaJ heat shock protein family (Hsp40) member C5)
- EBPL (EBP like)
- ELK3 (ETS transcription factor ELK3)
- ELOVL4 (ELOVL fatty acid elongase 4)
- ENO2 (enolase 2)
- FMR1 (fragile X messenger ribonucleoprotein 1)
- FOLR1 (folate receptor alpha)
- GPX4 (glutathione peroxidase 4)
- GRN (granulin precursor)
- HMGB1 (high mobility group box 1)
- IGF1 (insulin like growth factor 1)
- IL6 (interleukin 6)
- MAPT (microtubule associated protein tau)
- MTOR (mechanistic target of rapamycin kinase)
- NPPB (natriuretic peptide B)
- NTRK2 (neurotrophic receptor tyrosine kinase 2)
- NUFIP2 (nuclear FMR1 interacting protein 2)
- OTC (ornithine transcarbamylase)
- P2RX7 (purinergic receptor P2X 7)
- PADI4 (peptidyl arginine deiminase 4)
- POR (cytochrome p450 oxidoreductase)
- PTAFR (platelet activating factor receptor)
- PTPN4 (protein tyrosine phosphatase non-receptor type 4)
- RIPK1 (receptor interacting serine/threonine kinase 1)
- S100A1 (S100 calcium binding protein A1)
- S100B (S100 calcium binding protein B)
- SCN1A (sodium voltage-gated channel alpha subunit 1)
- SNCA (synuclein alpha)
- SST (somatostatin)
- STC1 (stanniocalcin 1)
- TOR1A (torsin family 1 member A)
- TREM2 (triggering receptor expressed on myeloid cells 2)
- UBE3A (ubiquitin protein ligase E3A)
- UCP2 (uncoupling protein 2)
